Organism: Homo sapiens
Source: GenCC gene-disease validity submissions

Genes (1):
- CASQ1 (calsequestrin 1): strong (autosomal dominant, Labcorp Genetics (formerly Invitae)) PMID:19237502 PMID:25116801; supportive (autosomal dominant, Orphanet) PMID:25116801

Disease: myopathy due to calsequestrin and SERCA1 protein overload
Identifier: MONDO:0014546
